Organism: Arabidopsis thaliana
Source: Gene Ontology annotations
Aspect: cellular component
Evidence codes: IBA biological aspect of ancestor

Genes annotated directly: part of, IBA (10):
- AT1G09130 (ATP-dependent caseinolytic (Clp) protease/crotonase family protein)
- CLP2 (CLP protease proteolytic subunit 2)
- clpP (ATP-dependent Clp protease proteolytic subunit)
- CLPP3 (CLP protease proteolytic subunit 3)
- CLPP4 (CLP protease P4)
- CLPP5 (nuclear encoded CLP protease 5)
- CLPP6 (CLP protease proteolytic subunit 6)
- CLPR1 (CLP protease proteolytic subunit 1)
- CLPR4 (CLP protease R subunit 4)
- NCLPP7 (nuclear-encoded CLP protease P7)

Further genes annotated to more specific terms (1):
AT2G03390

GO term: endopeptidase Clp complex
A protein complex comprised of members of the ClpX, ClpC, ClpD, ClpP or ClpR protein families. ClpPs are the proteolytic subunit of active complexes, and ClpA and ClpX form the regulatory subunits. Enzymatically active and inactive complexes can form.
Identifier: GO:0009368
Parent terms: is a catalytic complex
Child terms with annotated genes: chloroplastic endopeptidase Clp complex (9)
